Organism: Homo sapiens
Source: Harmonizome dataset CTD Gene-Disease Associations
Set type: disease
Association: gene-disease associations by manual literature curation
Measurement: association by literature curation

Genes (1213):
INS PMP22 CASP3 CYP3A4 ABCB1 TNF BCL2 BAX IL6 FOS CAT VEGFA CDKN1A AKT1 TP53 ABCC2 BCL2L1 PTGS2 FAS CASP9 JUN FASLG HMOX1 IL1B IFNG
VCAM1 TNFSF10 RELA SOD2 GSTP1 NFKBIA TGFB1 MAPK1 CCL2 ABCC1 PARP1 ABCC3 GADD45A MAPK3 CASP8 EGR1 CYP2D6 SLC22A2 BDNF CXCL8 CYP3A5 NOS2 ABCG2 DDIT3 NFKB1
MYC NR1I2 CYP2C9 CCND1 MMP2 F3 GSK3B CTNNB1 MMP9 IL10 CFLAR CYP2C8 TYMP HIF1A CDKN1B EGFR NR3C1 IL1A CCNA2 FGF2 PRL IGF1 SPP1 ATF3 ICAM1
NQO1 PPARG AGT TAGLN POR CYP1A2 TNFRSF10B CDK1 H2AX CYP2C19 CCNB1 ABCC4 CLU ALB TYMS KCNH2 ERBB2 ALDH1A1 MDM2 NRP1 BIRC2 PLAT TOP2A COL1A1 MPO
RB1 TGFB2 SLC22A5 CEBPB TIMP1 CDK2 XIAP BIRC5 CASP7 ABCA1 NOS3 UGT1A1 IL4 STAT3 EPO NGF DPYD CD44 CDKN2A TIMP2 NPPA CYP1A1 NFE2L2 NUPR1 SOD1
IL2 EDN1 MAPK8 NPPB SLC22A7 TLR4 RRM2 SLC2A3 CYCS MCL1 SERPINE1 REN EIF4EBP1 BIRC3 TH BNIP3 PLA2G4A CASP6 CXCL10 HSPA8 CCN2 PPARA SLC22A1 GJA1 HRAS
CSF2 TFAP2A CHEK2 ABCB4 BRCA1 FDFT1 DUSP1 DCN HSPA1A POMC MGMT CHEK1 ATP2A2 RGS2 PPP3CA ATM BID MMP1 S100A8 GSTM1 LEP IGF1R THBS1 FOXO1 MMP3
G6PD PCNA ATF2 STAT1 SCD APOB ABCC6 ABCB11 MAPK14 GFAP IRS1 KRT8 INHBA ANGPT1 COL3A1 ODC1 EDNRB NPY GPX3 CTSL IGFBP3 DKK1 BAK1 HSPD1 GAMT
TEK COL4A1 AXL HSPB1 NR0B2 HTR2C TNFRSF1A GAP43 NR3C2 CES2 CCNE1 ATF5 ACTA2 MAPT MKI67 VLDLR UGT1A6 TNFAIP3 CYP2B6 SRGN TIMP3 SULT1A1 HTR1A SDC1 APOE
ANXA2 BECN1 KLF4 AIFM1 G0S2 GSR EPOR PRC1 GFRA1 PRKCD CP BCL2L11 GH1 ASNS TUBA4A CYP1B1 ANXA4 MAP2 MBP HERPUD1 GPX1 INSIG1 CASP4 MAOA VDR
CALCA BSCL2 GEM PSAP S100P EGR2 SLC3A2 CXCR4 LOX CXCL1 SPARC S100A9 E2F1 DBH CXCL2 PPARD EGF BTG2 SLC22A3 SP1 JAK1 ID2 THY1 XRCC5 ECHS1
ACO2 PTEN IL5 BAD NFIB EPHX1 TNFRSF10A CCNG2 TNFRSF11B GHR FN1 VIM CYP2E1 DIABLO BBC3 CYBA S100A4 ADRB1 CXCL12 SLC6A4 PDE4B TRIM2 ARL6IP5 TAP1 MTHFD2
FABP1 HSPA5 SLC29A1 LBP PPARGC1A F2 KPNA2 HTR1B SELL CCND3 TAC1 TUBB3 PPP1R15A CDKN1C MTOR IFITM1 ANGPT2 HSPA1B ANKRD1 ASS1 LHB PECAM1 SELE GSTT1 CNR1
GCLC NR2F1 AKT2 SGK1 BMP4 OSBPL10 PTGS1 MMP13 IKBKB FSHB GUCY1B1 DEPP1 MAPK9 AVP DHFR CCND2 ABCG1 CALB1 PPP1R1B COX6A1 GADD45G IGFBP5 TRIB3 EDNRA MALAT1
INHBE SAT1 ATF4 GAPDH AIF1L GDF15 TNFSF9 ADD3 MARCKS STAT6 DUSP10 IL3 HTRA1 PMAIP1 CX3CL1 CDKN2C MSH2 DDIT4 HSD17B4 SERPINE2 TNNI3 AHR DPYSL3 AKR1C3 MYH7
EFNB3 PKM TPI1 VGF ITGB1 COL1A2 ATP7A ARHGDIA COL6A3 UNG PF4 PTK2 TCF7L2 BUB3 ATP1A1 CASP1 IGFBP2 RIPK2 FSCN1 ST13 ANXA5 CYP3A7 STAR GADD45B CCNG1
VCAN CCL5 AKR7A3 CREM ERBB4 HPRT1 ERCC1 IER3 SYP CDK4 CDC6 MT1A FASN ANGPTL4 CCN1 SLC25A1 NES MT2A KDR CDK5 UBE2C SLC10A1 COMT LAMB1 CHI3L1
EMP3 FSTL1 NIBAN1 LDLR MAD2L1 COL18A1 GATA4 SPON1 MAP1LC3B RGS4 THNSL2 SRC PRKDC HMMR ISYNA1 GOLGA8A HMGB1 MFN2 CCL3 FBXO32 GAL PDIA4 MAP2K1 GNAS RRM2B
NR1I3 BNIP3L TPM1 XBP1 AKR1B1 GCLM SQLE IL1R1 CYP11A1 HMGCS1 TRAF2 IL18 APOA1 IGFBP4 TMPO NFATC4 KLF6 SEC31A IL12B ACTB PDGFA MIF CDC25A CPT1A TUFM
TUBB POLA1 WIPI1 TNFRSF19 PDGFRB HBEGF CASP2 TAX1BP3 IFI6 UCP2 CEBPD GRN PER2 HADH DFFA CALR TGFBR2 CTSD MBNL1 RPS6KB1 SREBF1 BAG3 HSP90AA1 ASAH1 FLOT1
CREB1 BRCA2 CA2 STMN1 TFPI2 ITGA2 NFAT5 SLC22A4 CD47 PLAU KRT18 CD151 APEX1 ALAS2 RFC3 MAP2K3 TFPI RBM17 SLC2A6 CDKN3 TNC TGFA PKP2 CDC25B S100A11
CEBPA SLCO4C1 HLA-DRA CYP19A1 H4C3 GFRA2 PCOLCE MAP2K2 KLHL24 HDAC1 ENPP2 CKB SLCO2B1 CRH ADCY7 NFE2L1 NFATC3 HMGB2 GAD1 DNMT1 ELMO1 IL15 FHL2 IDH2 ITGAM
SRXN1 ORM1 PLIN2 CLIC1 FNBP1 ARF1 CCNB2 CA12 SFXN1 RUNX3 BIN1 NDRG2 NOX4 CITED2 LGALS1 MSMO1 H6PD COL6A2 ITGA5 SLC31A1 DCAF8 CD40LG DRD1 ME1 AURKA
EIF2AK3 SOCS3 EEF2 KLF2 ALDH6A1 ISG15 CDA MT-CO2 INSR CBR1 AREG TXNRD1 ADA TAFA5 SERINC3 INHA KAT2B ITGB2 CYP2C18 TK2 FLT1 DCK VWF PCDH7 IFIT1
RBPMS PROC NR4A2 FKBP5 EPCAM EIF2A CTH OAT PDPK1 CTSB STIP1 WEE1 COX5A DCXR TP53INP1 PTPRD LMNB1 CUL4A MARS1 DLST CD83 PCK2 ARC EMP1 PRDX2
PHYH RAMP1 PDLIM7 XDH CAV1 KLF5 UCP1 FYN SCARB1 CD14 PRNP G6PC1 CSRP3 STK4 KDM4B UGDH MT1X OLFML3 AK1 IER5 SRI SKP2 FOSL2 OGT GDNF
MAP1B ACKR3 AKR1C1 SESN2 MT1G APP ALDH2 TNFSF11 NDUFS8 GJB1 GLUL LMCD1 SRM TMEM97 CDC42 S100B VDAC1 RAD51 PSAT1 PRDM2 MAP2K6 KYNU LRBA RHOBTB3 LTF
HTR2A GPX2 ALDH3A1 SLC7A5 NCOA3 MCAM STC1 PKNOX2 KCNJ3 ADAM19 LIMCH1 TRIM63 SMOX NOS1 RAC1 BUB1B FADD KCNJ6 ABCA5 CSNK2A1 C1QA TERT SERPINB2 DHCR24 IL23A
ADRB2 MVP SLC25A4 ANXA3 PLK1 HMGN3 INA CXCL5 KLF9 PAK2 MYO6 SLC12A1 RELN COL11A1 IFNGR1 FADS2 IGF2 ZNF552 TXN2 COL6A1 F2RL1 ANXA1 TSHB NTRK2 CALB2
TPMT TANK RARRES2 PRKCI BST2 ACACB BCAT1 BHLHE40 GSN UGGT2 TAGLN3 HBB TSC22D3 KCNA5 P4HA2 KCND2 MAP3K8 SLC2A4 CRP VASP OPRM1 C1QBP CSE1L RRAS CD274
SLC28A1 FHL1 DNAJB9 REL UGT1A8 NR1H3 ECI1 LEF1 GRINA CNTF KCNK1 ATP5F1D CGREF1 EFNB1 NDRG1 ITGAV WNT5A SDC2 MYH6 UGT2B17 LMNA DUSP4 NBL1 MMUT HPCAL1
GBP1 TULP3 NT5C2 HLA-G AR POU5F1 HSPE1 AKAP12 SLC6A2 CKM A2M SLC2A5 FANCG EMP2 CTTN CES1 CCS PBX3 IL12A AKR1C2 PER1 F2R PRLR EIF3A LGALS8
TGFBR3 ALAS1 TK1 CCNE2 DMD LCN2 HGF PPIB MXI1 PDIA3 E2F3 PLCL1 ERRFI1 GSK3A SLC22A6 DBF4 CDK7 SULT2A1 FOXO3 NFKB2 UBC CHAC1 SOX4 TMEM267 TF
ALPK2 DCT CDCA7 NPY1R CLCN3 SDC4 MYL9 EFNA1 PDK4 NID1 DES SHMT2 HRK TOP2B COL4A2 TJP1 METRN NCKAP1 HEXIM1 EFNA5 BCL6 S100A10 NME1 CYP2A6 RRAS2
ADIPOQ MAP3K6 NGFR MAP3K1 RAD50 SQSTM1 PLCB1 JUND TP53I3 NBN MT1F COL12A1 HCN4 PALLD PLA2G2A EPRS1 RXRG SPHK1 STC2 TOP1 PIK3R1 LGALS3 COL2A1 TUBA1A PSMD12
SLCO2A1 PRKACB EIF4A2 ZBTB20 F8 CD55 ACAA2 TPM3 GJB2 ABCC5 ERBB3 ALDOC LY6E BAMBI ENPP1 EIF4A1 ABL1 PLPP3 SLC20A1 CDH1 TP53BP1 IL13 CD40 PTK2B TPD52L1
SLC4A4 BCL2L2 FOXA1 KLK6 PRMT2 SEPTIN4 GASK1B TBL1X COL13A1 FMOD PRKCE THBD GATA3 MAOB CD24 CALD1 SIGMAR1 TGFBR1 ETV6 MR1 SAMHD1 ATP5ME RFTN1 TSPAN4 PA2G4
MDK PHGDH PLSCR1 RBP1 NUSAP1 CAMK2A MCM4 GUSB BTG3 MTUS1 GRB10 LGALS3BP RAF1 FDXR ADM EOMES NPHS2 RGS17 PBX2 SLC44A1 STK17A MLLT3 CIDEB SATB1 CYBB
PDCD4 UCHL1 TRPV1 PDYN KNG1 MT-CO1 RXRA TOB1 SLC16A6 RBBP4 SLC5A5 MAP3K5 ENO2 PTGES CCAR1 UQCRB PAIP1 CRIM1 SEPHS1 GPM6B PROCR TGM2 BARD1 DNAJA1 KEAP1
SLC7A11 GSTA2 TRAF1 TFDP1 GRIA2 ESR1 ABCB6 KIF3A GRB7 DRAM1 GSTM2 PRKCA NRAS ERCC2 CRABP2 RPS6KA3 TXNIP CSF3 FAM234B KCNJ5 NPAS2 SLIT1 PCDHGC3 APOBEC3C LPAR1
PLTP HLA-F MATN2 MFN1 UROD HMGA2 NFE2L3 ARHGAP5 CYP27A1 HSF1 ADAM17 TMSB10 CD69 SLC39A8 ENC1 AFP RPA3 MT-CO3 SLC31A2 ITPKA PMS1 SFXN2 CYP24A1 BMAL1 IL1RN
UGT1A10 SMAD2 CD80 HNF4A HAND1 UGT8 SYNCRIP GDPD3 KRT17 NAP1L1 NOL3 VIP FMO3 PRPH CTBP2 TCF12 ARL4C TJP3 TRA2A WNK1 ACVR1C HES5 GAS2 ARHGEF2 LIF
HES1 GCG APOA4 NUCLEOLIN AHNAK S1PR1 RUNX1 NR2F2 CD36 ALPL LAMB2 PARD3 ANK2 ALDOA GABRB3 MAPK10 ERP29 PPP1R12A ALDH1A3 HNRNPA2B1 AK4 MGP EFNA2 ACHE DENND4A
LYN CDCA8 RPL6 FGF9 EIF5A RNASE4 SOCS1 RBL1 B2M LSS HINT1 ITPR1 EAF2 PLP1 MACF1 NEXN SMOC2 MYOF ST3GAL6 CRYAB MCM2 NAMPT PCK1 PFKP PHLDA2
SPTAN1 SORBS2 AP1S1 HNRNPAB SLC47A1 ATP1A3 XAF1 SRPX CYP39A1 ENO1 YWHAE BIK GPR176 RBM34 CEACAM1 KLHL9 FAM171A1 HDGFL3 EIF2S1 PLCXD1 SYT13 PLAUR NOTCH1 HSP90AB1 TTK
AADAT COX17 FKBP1B KCTD12 TYRO3 PPRC1 PLXNA2 LBH PSMA6 SLC12A3 PHLDA1 EGR3 ETS2 DUT LAMC2 LPIN1 DNAJB1 GRIN2B CYB5A NCBP1 TYRP1 SLC67A1 FUBP1 WRN CLCN4
CYLD VCL SLCO1B1 NRG1 BGLAP GPT AQP1 RORA TBX3 SERPINI1 TFAP2C DDT EEF1A2 APOM C3 HMGCS2 FOSB SLC22A8 SLC27A2 IL6R MCM7 KLHL28 FOXF2 MTHFR ISLR
RGS13 PAQR8 IGSF11 CUBN SLC22A9 LMO7 PDCD5 TRIB2 PSIP1 RSRP1 PROS1 STAT5A NREP SPTBN1 ALOX5AP CYP4A11 RBL2 ACE FABP4 PIR KITLG CREG1 ABHD2 LRRFIP1 IL17RB
VAT1 MYF5 TEX261 CSGALNACT1 KCNQ4 FBN1 IGSF8 SFN DBI BMP7 EIF5 IRF1 FOSL1

Gene set: Paresthesia
Abnormal sensations such as tingling, pricking, or numbness of the skin with no apparent physical cause. (Human Phenotype Ontology, HP_0003401)
Link: http://ctdbase.org/detail.go?type=disease&acc=MESH:D010292
